Organism: Drosophila melanogaster
Source: Alliance of Genome Resources curated wild-type expression

Genes expressed here (1):
- ChAT (Choline acetyltransferase): (adult stage, in situ reporter) PMID:21120933

Structure: lobula columnar neuron LC2
Lobula columnar neuron that arborizes in lobula layers 3-5. The distal part of this arborization is fine and bushy while the proximal part has thick projections with bleb-type terminals. It is a cholinergic neuron (Varija Raghu et al., 2011).
Identifier: FBbt:00003872
Synonyms: LC2; lobula columnar neuron Lcn2; lobular columnar neuron Lcn2
Parent terms: is a lobula columnar neuron; is a adult cholinergic neuron
